spliceosomal tri-snRNP complex (GO:0097526)
Homo sapiens, miEAA, GO Annotations indirect mature

microRNAs (235):
hsa-miR-196a-5p, hsa-miR-330-3p, hsa-miR-7847-3p, hsa-miR-500a-3p, hsa-miR-4665-3p, hsa-miR-3714, hsa-miR-615-3p, hsa-miR-3120-3p, hsa-miR-3173-5p, hsa-miR-4257, hsa-miR-1281, hsa-miR-6883-3p, hsa-miR-5703, hsa-miR-6808-5p, hsa-miR-501-3p, hsa-miR-4743-5p, hsa-miR-215-5p, hsa-miR-3911, hsa-let-7d-3p, hsa-miR-1205, hsa-miR-6513-5p, hsa-miR-196a-3p, hsa-miR-18a-3p, hsa-miR-5186, hsa-miR-676-5p,
hsa-miR-183-3p, hsa-miR-498-5p, hsa-miR-3665, hsa-miR-1273h-5p, hsa-miR-6749-5p, hsa-miR-6884-5p, hsa-miR-532-5p, hsa-miR-6799-5p, hsa-miR-3612, hsa-miR-4767, hsa-miR-30c-1-3p, hsa-miR-4768-3p, hsa-miR-6830-5p, hsa-miR-92b-3p, hsa-miR-7976, hsa-miR-6893-5p, hsa-miR-3929, hsa-miR-485-5p, hsa-miR-887-5p, hsa-miR-5571-5p, hsa-miR-6788-5p, hsa-miR-6736-5p, hsa-miR-490-3p, hsa-miR-192-5p, hsa-miR-124-3p,
hsa-miR-6860, hsa-miR-6780a-5p, hsa-miR-4330, hsa-miR-6124, hsa-miR-1307-3p, hsa-miR-4638-5p, hsa-miR-2467-3p, hsa-miR-6086, hsa-miR-769-5p, hsa-miR-509-3-5p, hsa-miR-32-5p, hsa-miR-218-5p, hsa-miR-4319, hsa-miR-1910-3p, hsa-miR-6742-3p, hsa-miR-4676-5p, hsa-miR-377-5p, hsa-miR-4434, hsa-miR-6741-3p, hsa-miR-548x-5p, hsa-miR-1206, hsa-miR-26b-5p, hsa-miR-6758-5p, hsa-miR-2053, hsa-miR-1285-3p,
hsa-miR-642b-3p, hsa-miR-4685-5p, hsa-miR-4722-5p, hsa-miR-6499-3p, hsa-miR-6511b-5p, hsa-miR-6883-5p, hsa-miR-3190-3p, hsa-miR-3165, hsa-miR-4668-5p, hsa-miR-488-3p, hsa-miR-766-3p, hsa-miR-6849-3p, hsa-miR-939-3p, hsa-miR-2861, hsa-miR-193b-3p, hsa-miR-125b-5p, hsa-miR-125a-5p, hsa-miR-612, hsa-miR-30c-2-3p, hsa-miR-484, hsa-miR-548e-5p, hsa-miR-4531, hsa-miR-6771-5p, hsa-miR-6511a-5p, hsa-miR-6829-3p,
hsa-miR-25-3p, hsa-miR-6774-5p, hsa-miR-6512-3p, hsa-miR-576-3p, hsa-miR-649, hsa-miR-4251, hsa-miR-4478, hsa-miR-423-3p, hsa-miR-3689a-3p, hsa-miR-4485-5p, hsa-miR-4680-5p, hsa-miR-6746-5p, hsa-miR-1306-5p, hsa-miR-6858-3p, hsa-miR-6779-5p, hsa-miR-548c-3p, hsa-miR-6823-5p, hsa-miR-502-3p, hsa-miR-1343-3p, hsa-miR-1908-3p, hsa-miR-367-3p, hsa-miR-551b-5p, hsa-miR-3913-5p, hsa-miR-660-3p, hsa-miR-766-5p,
hsa-miR-6856-5p, hsa-miR-142-5p, hsa-miR-7977, hsa-miR-5590-3p, hsa-miR-6089, hsa-miR-6077, hsa-miR-5581-5p, hsa-miR-508-5p, hsa-miR-4432, hsa-miR-4701-3p, hsa-miR-509-5p, hsa-miR-4452, hsa-miR-148b-3p, hsa-miR-5011-5p, hsa-miR-1304-3p, hsa-miR-455-3p, hsa-miR-7106-5p, hsa-miR-92a-3p, hsa-miR-4324, hsa-miR-3155a, hsa-miR-4318, hsa-miR-421, hsa-miR-1247-3p, hsa-miR-4738-3p, hsa-miR-4297,
hsa-miR-7114-5p, hsa-miR-23b-5p, hsa-miR-4766-5p, hsa-miR-410-3p, hsa-miR-575, hsa-miR-7113-5p, hsa-miR-3155b, hsa-miR-6811-5p, hsa-miR-6785-5p, hsa-miR-642a-3p, hsa-miR-4470, hsa-miR-30b-3p, hsa-miR-650, hsa-miR-6720-5p, hsa-miR-4699-3p, hsa-miR-4728-5p, hsa-miR-7703, hsa-miR-548f-5p, hsa-miR-6799-3p, hsa-miR-4422, hsa-miR-4736, hsa-miR-3187-5p, hsa-miR-1262, hsa-miR-5001-3p, hsa-miR-6882-3p,
hsa-miR-548aj-5p, hsa-miR-3148, hsa-miR-940, hsa-miR-6837-5p, hsa-miR-6807-5p, hsa-miR-6516-5p, hsa-miR-3689b-3p, hsa-miR-6890-3p, hsa-miR-4537, hsa-miR-4418, hsa-miR-6721-5p, hsa-miR-383-3p, hsa-miR-654-5p, hsa-miR-6836-3p, hsa-miR-6833-5p, hsa-miR-340-5p, hsa-miR-5189-5p, hsa-miR-665, hsa-miR-6735-3p, hsa-miR-146b-3p, hsa-miR-548g-5p, hsa-miR-505-3p, hsa-miR-183-5p, hsa-miR-4793-3p, hsa-miR-146b-5p,
hsa-miR-190a-3p, hsa-miR-454-5p, hsa-miR-23a-5p, hsa-miR-1827, hsa-miR-7160-5p, hsa-miR-4456, hsa-miR-4772-3p, hsa-miR-500a-5p, hsa-miR-541-3p, hsa-miR-5586-5p, hsa-miR-4721, hsa-miR-7159-5p, hsa-miR-337-3p, hsa-miR-661, hsa-miR-149-3p, hsa-miR-7153-5p, hsa-miR-146a-5p, hsa-miR-363-3p, hsa-miR-24-3p, hsa-miR-320a-3p, hsa-miR-4516, hsa-miR-6778-3p, hsa-miR-6791-3p, hsa-miR-8080, hsa-miR-3689c,
hsa-miR-874-3p, hsa-miR-3122, hsa-miR-6852-5p, hsa-miR-450a-1-3p, hsa-miR-424-3p, hsa-miR-4649-3p, hsa-miR-6783-3p, hsa-miR-4284, hsa-miR-3158-3p, hsa-miR-589-5p
